5,6-BENZOFLAVONE
Homo sapiens, DSigDB

Evidence: PubChem bioassay activity

Targets (10):
- PAX8 (paired box 8): AC50_uM 0.26 uM; AC50_uM 5.9 uM
- EPAS1 (endothelial PAS domain protein 1)
- AHR (aryl hydrocarbon receptor): Potency 4.8558 uM; AhR Potency (uM) 5.66142 uM
- MC4R (melanocortin 4 receptor)
- NFE2L2 (NFE2 like bZIP transcription factor 2): Ratio Potency (uM) 0.830982 uM
- TNFRSF10B (TNF receptor superfamily member 10b)
- CYP19A1 (cytochrome P450 family 19 subfamily A member 1): Potency 13.6854 uM
- HIF1A (hypoxia inducible factor 1 subunit alpha)
- NR0B1 (nuclear receptor subfamily 0 group B member 1)
- ESR1 (estrogen receptor 1): Potency 2.4337 uM
